Organism: Caenorhabditis elegans
Source: WormEnrichr library Coexpression Predicted GO Biological Process 2018
Set type: genes predicted for the term from their co-expression with genes already linked to it

Genes (98):
ubq-1, mis-12, sup-17, unc-37, icp-1, ergo-1, lex-1, capg-2, ccr-4, pbrm-1, unc-40, dsh-2, cdt-1, ebax-1, amx-1, coh-1, pap-1, kle-2, hel-1, mcm-4, panl-3, emb-5, mtm-3, swsn-2.2, mep-1,
swan-1, unc-84, let-418, cdl-1, ubr-5, cht-1, cdh-4, mrg-1, gei-4, cdk-4, dpff-1, capg-1, cyb-1, hlh-2, tam-1, spat-3, pri-1, wdr-5.1, epg-2, rnr-1, xpo-1, chd-3, fzy-1, lin-35, asd-1,
alg-2, ced-9, cam-1, sdc-1, act-2, top-2, efl-1, lin-53, sex-1, F33H2.3, ani-1, mab-20, skp-1, nasp-2, pola-1, mes-4, top-1, phf-10, hcp-6, pqe-1, hst-6, pig-1, pcn-1, tba-1, tlk-1,
ztf-11, cdc-25.2, sur-2, isw-1, spr-3, dpy-28, zen-4, hsr-9, npp-8, cbp-1, mcd-1, noca-1, jmjd-2, cdk-1, plk-1, cya-1, cyk-4, mig-14, mcm-7, mbk-2, patr-1, nrde-3, bub-3

Gene list: digestive tract morphogenesis (GO:0048546)
